# chemical compound accumulation: increased (phosphatidyl-L-serine)

Organism: Saccharomyces cerevisiae S288C
Source: Saccharomyces Genome Database phenotype annotations

Genes whose perturbation gives this phenotype (5):
- PHO84 (phosphate transporter PHO84): null, classical genetics, level of phosphatidylserine increased relative to wt cells PMID:32462239
- PHO86 (Pho86p): null, classical genetics, level of phosphatidylserine increased relative to wt cells PMID:32462239
- PHO87 (SPX domain-containing inorganic phosphate transporter): null, classical genetics, level of phosphatidylserine increased relative to wt cells PMID:32462239
- ATG15 (triglyceride lipase ATG15): null, classical genetics PMID:27543826
- SYM1 (ethanol metabolism protein): null, classical genetics, D-glucose (0.1%) | ethanol (2%), ~2.1-fold increase in mitochondrial membrane phosphatidylserine levels, and a ~2.7-fold increase in  PMID:36791826

Parent terms: is a chemical compound accumulation: increased
